Organism: Homo sapiens
Source: ChEA3 tissue library, urinary
Content: genes co-expressed with the factor in samples of this tissue

Co-expressed genes (300):
TUNAR, CTPS2, ZNF134, NLGN4X, TERF1, IGSF1, CNMD, TRIM71, LIN28A, USP44, GABRA5, L1TD1, LRRN1, ZFP42, ANOS1, SOX2, DPPA4, ECEL1P2, ZIK1, RP11-640N20.6, AASS, ZNF616, ZNF613, CRIPTO, C1orf94,
SCG3, VRTN, HES3, CYP2A13, APELA, RP5-1155K23.4, LHFPL1, NANOGP8, GRID2, SLC7A3, DNMT3B, CFAP95, RP11-350D17.3, C13orf42, ZNF614, BNIP3P9, TMEM132B, POU5F1, DPPA5, UCMA, CTD-2561J22.3, GET1P1, GUCA1A, KLHL7, RP11-277E18.2,
FGFBP3, SINHCAF, LRRK1, OPTC, GABRB3, LRAT, RP11-486M3.3, RIT2, PHC1, ZNF93, ZSCAN10, SALL2, GRPR, PMEL, CCDC63, MSANTD3-TMEFF1, OTX2, FAM131B, POLR3G, CACNG7, RP11-359E7.3, VASH2, DAZL, ZNF254, PTPRZ1,
AQR, MTA3, HLA-DPA3, OR52A1, FEZF1, GARIN1B, RPL39L, UGP2, ZNF551, NAP1L3, CENPVL1, RP11-141O19.1, NLN, AP1S2, MBTD1, ZNF813, CRABP1, UNC5D, GPM6B, CTD-2537I9.19, SYT6, NR6A1, C19orf84, ZNF525, RP11-478C6.5,
INPP5F, NKAIN1, PDYN, ZNF732, SYN3, FAM169A, RP11-255H23.2, M1AP, TRIM24, PROKR1, STK26, HLA-DPB2, CUZD1, ABHD12B, SEMA6A, CCDC172, EIF2AK4, KRTAP13-4, GPR176, HNRNPA1, HSP90AB1, B3GNT7, SYNPR, C5orf47, RND2,
GDPD2, RP11-547M24.1, HCN4, GYG2, PLA2G3, SEPHS1, FOXH1, ZNF845, GPR139, KDM5B, ZNF253, HHLA1, IDO1, VN1R46P, MEGF10, ZNF195, ZIC3, TAFA4, HAPLN4, SYNDIG1L, CPNE9, TMEM167A, TMEM151B, DPPA3, PRDM14,
TSGA10IP, GLT1D1, KIF5C, HTR1A, EIF4E1B, DPPA2, OR52N2, CEBPZ, CRYBA4, CALN1, PCYT1B, RP11-320A16.1, PKIB, ECEL1P1, ZNF738, LARGE1, NANOGP2, ZNF418, ZNF398, CCNJ, ATP1A2, CCKBR, WRN, ZMYM2, MOB4,
PALB2, SLC25A3P1, LRRC37A12P, CNTNAP2, RP11-78F17.3, ZNF816, RP11-114H24.2, GPC4, ZNF876P, GH2, ZNF708, ALG13, CHGA, SPATA31A6, CD24, ZNF770, PRB3, TRMT5, PLEKHA8, PLAAT5, CCNG1, PLP1, ZNF43, CAMKV, PAICSP7,
BEND3, G2E3, E2F5, SLC39A10, SLC2A3, PGGT1B, CRYGEP, CTD-2331H12.5, TULP1, PABPC1L2B, VAT1L, PSIP1, AGPAT5, ZNF260, WDR89, ICE2, PAK1, SCGB3A2, CECR2, AKAP14, ATF7IP, ADAMTS19, DIAPH2, TCL1B, ZNF28,
RP11-240B13.2, NPIPA2, ZNF12, ZNF197, ZNF561, QSER1, ETV3L, USP46, BTBD3, HS3ST5, ZNF577, CHRNA9, RAB3C, NFXL1, OR7E5P, RP11-420K14.3, ZNF682, NELL2, MSH2, KDM4A, ZNF726, SMARCA1, PDK3, MTMR7, MIS18BP1,
ZNF564, NARS2, GCNT2, JPH4, PTPN5, TEX13B, ZNF571, MCPH1, LIG3, LONRF1, CHM, NBPF3, ZNF107, CATSPER4, ZNF138, ZNF304, TDRP, ZNF211, TDP1, CST11, N4BP2, NDUFAF7, ADCY2, TRAPPC13P1, KLHL23,
ZNF721, ZNF730, CDC14B, ZFP62, ZNF589, KIAA1143, ZNF256, CTDSPL2, TMEM132D, ZNF140, ORC3, ZNF776, SEPTIN3, GTF2E1, FZD3, ZNF615, TNFSF11, ZNF681, MTERF1, CYP26A1, ZBTB39, SALL4, PWWP2A, NUP54, CYP2S1

Transcription factor: ZNF649 (zinc finger protein 649)
